Gene set: GOCC_POSTSYNAPTIC_SPECIALIZATION_MEMBRANE
Species: Homo sapiens
Database: MSigDB 2026.2.Hs, GO cellular component
Description: postsynaptic specialization membrane
Exact source: GO:0099634

Members (155):
ABHD17A CHRNB1 GRIA3 LRRC4 RAPSN LRFN2 SEMA4C ELFN2 STX1A GPR158 GRIK1 CACNG5 GLRA2 ERBB4 CACNG8 GRIA1 GRIN1 CACNA1C SIGMAR1 GRIK3 ADAM22 KCNH1 GSG1L SLITRK1 LRRC4C
LIN7C NLGN2 CHRM1 CLSTN2 LRRC4B GABRA5 CHRNA9 KCNK2 GABRA3 DAGLA NLGN1 GABRB1 LIN7B CSMD2 GRIN3B CDH10 GABRA4 ADRA2A LRFN1 EFNB2 CACNG3 PTPRO CNKSR2 GABRG2 GABRA2
GRM1 GRID1 PRRT2 GRIN2C FGF22 GRIK2 GLRB OPRD1 LIN7A NLGN4Y SYNDIG1 ACTN2 CHRNA10 PRRT1 DLG4 TMEM240 CHRNA7 CHRNB2 LRRTM1 GRIN2A GRIA2 LRFN4 CRHR1 ADCY1 GRID2
SLITRK5 DLG3 GABRA6 GRIK5 CLSTN1 CACNG7 SLITRK3 RNF10 ABHD17C NETO2 KCND2 IQSEC3 ASIC1 LRFN3 GRM5 CACNG4 EPHA7 IGSF9 GRIK4 KCNB1 SHISA9 GRIA4 RGS7BP NLGN4X GRIN3A
DLG1 CHRNG RGS9 LRRTM2 IGSF21 GABRB3 GRIN2D GLRA3 SHISA7 IQSEC1 PLPPR4 LRRTM3 CHRNB4 CACNG2 CLSTN3 VANGL2 GLRA1 SLC12A5 NOTCH1 NSG2 KCNT1 DLG2 GRIN2B EPHA4 IQSEC2
SORCS3 DCC GABRA1 SHISA6 NETO1 CHRND ADGRB3 ATP2B2 LRFN5 CHRNE GABRB2 TRAPPC4 SLC16A7 CHRNA1 ABHD17B NTM PRR7 KCND3 SEMA4F P2RX6 ASIC2 HTR5A SEMA4B NECTIN3 SLC30A1
PTPRS SORCS2 ANP32E TMEM108 MKLN1
